estrogen response element binding
Danio rerio, Gene Ontology annotations

Binding to an estrogen response element (ERE), a conserved sequence found in the promoters of genes whose expression is regulated in response to estrogen.

Identifier: GO:0034056
Synonyms: ERE binding
Parent terms: is a RNA polymerase II cis-regulatory region sequence-specific DNA binding
Aspect: molecular function
Evidence codes: IBA biological aspect of ancestor

Genes annotated directly: enables, IBA (6):
nr6a1a, esr1, esrra, nr6a1b, esrrd, esr2b
